microRNA set: CNTNAP3B
Species: Homo sapiens
Database: miEAA, miRTarBase mature

microRNAs (1):
hsa-miR-335-5p
